microRNA set: NONHSAG019119
Species: Homo sapiens
Database: miEAA, NPInter precursor

microRNAs (4):
- hsa-mir-148a
- hsa-mir-148b
- hsa-mir-99a
- hsa-mir-99b
